Organism: Homo sapiens
Source: Probes & Drugs

Targets (5):
- USP5 (ubiquitin specific peptidase 5): biochemical pActivity 5.2
- USP3 (ubiquitin specific peptidase 3): biochemical pActivity 4.33
- BRAP (BRCA1 associated protein): biochemical pActivity 4.04
- HDAC6 (histone deacetylase 6): biochemical pActivity 4.49
- USP16 (ubiquitin specific peptidase 16): biochemical pActivity 5.31

Compound: PD205588
